Relations of Homo sapiens UTP3 in curated interaction databases, through Pathway Commons

UTP3 interacts with ABT1 (BioGRID) [PMID 33961781]; ADARB1 (BioGRID) [PMID 33961781]; ANLN (BioGRID) [PMID 31586073]; ANOS1 (BioGRID) [PMID 33961781]; APEX1 (BioGRID) [PMID 34079125]; BCAR1 (BioGRID) [PMID 33001583]; BIRC3 (BioGRID) [PMID 30948266]; C1QBP (BioGRID) [PMID 32877691]; C1orf131 (IntAct/BioGRID) [PMID 32296183]; CDC14B (IntAct/BioGRID) [PMID 27880917]; CDCA7L (IntAct/BioGRID) [PMID 25416956]; CDX1 (IntAct/BioGRID) [PMID 28514442]; CENPA (BioGRID) [PMID 34079125]; CEP70 (IntAct/BioGRID) [PMID 32296183]; CHCHD1 (BioGRID) [PMID 32877691]; CIT (BioGRID) [PMID 31586073]; CLEC16A (BioGRID) [PMID 36538041]; CSNK2B (BioGRID) [PMID 35271311]; CTNNA2 (BioGRID) [PMID 26186194]; DCPS (BioGRID) [PMID 29478914]; DDA1 (BioGRID) [PMID 37689310]; DDX23 (BioGRID) [PMID 34079125]; DGCR8 (BioGRID) [PMID 33961781]; DHX40 (BioGRID) [PMID 34079125]; DOT1L (BioGRID) [PMID 35850772].
UTP3 interacts with DVL3 (IntAct/BioGRID) [PMID 25416956]; DZIP1 (IntAct/BioGRID) [PMID 30021884]; E2F4 (BioGRID) [PMID 35253629]; ESF1 (BioGRID) [PMID 26344197]; ESR1 (IntAct/BioGRID) [PMID 21182205, 31527615]; ESR2 (BioGRID) [PMID 29509190]; EXOSC4 (IntAct/BioGRID) [PMID 26496610, 33961781]; FBL (IntAct/BioGRID) [PMID 26186194, 28514442, 29568061, 34079125]; FGF13 (BioGRID) [PMID 33961781]; FGF3 (IntAct/BioGRID) [PMID 28514442]; FGFBP1 (BioGRID) [PMID 33961781]; FZR1 (BioGRID) [PMID 33306668]; GRHL1 (IntAct/BioGRID) [PMID 30021884]; GTPBP4 (BioGRID) [PMID 26344197]; H1-1 (IntAct/BioGRID) [PMID 30021884, 33961781]; H1-2 (IntAct/BioGRID) [PMID 30021884]; H1-4 (IntAct/BioGRID) [PMID 30021884, 33961781]; H1-5 (IntAct/BioGRID) [PMID 30021884]; H1-7 (BioGRID) [PMID 33961781]; H2AB2 (BioGRID) [PMID 33961781]; H2AB3 (BioGRID) [PMID 33961781]; H2AC4 (BioGRID) [PMID 33961781]; H2AC8 (BioGRID) [PMID 33961781]; H2BC10 (BioGRID) [PMID 34079125]; H2BC4 (BioGRID) [PMID 34079125].
UTP3 interacts with H2BC6 (BioGRID) [PMID 34079125]; H2BC7 (BioGRID) [PMID 34079125]; H2BC8 (BioGRID) [PMID 34079125]; H2BC9 (IntAct/BioGRID) [PMID 30021884]; H3C1 (IntAct/BioGRID) [PMID 29568061]; H3C10 (IntAct/BioGRID) [PMID 29568061]; H3C11 (IntAct/BioGRID) [PMID 29568061]; H3C12 (IntAct/BioGRID) [PMID 29568061]; H3C2 (IntAct/BioGRID) [PMID 29568061]; H3C3 (IntAct/BioGRID) [PMID 29568061]; H3C4 (IntAct/BioGRID) [PMID 29568061]; H3C6 (IntAct/BioGRID) [PMID 29568061]; H3C7 (IntAct/BioGRID) [PMID 29568061]; H3C8 (IntAct/BioGRID) [PMID 29568061]; HAP1 (IntAct/BioGRID/HPRD) [PMID 16169070]; HNF4A (BIND) [PMID 14988562]; HNRNPC (IntAct/BioGRID) [PMID 30021884]; IFI16 (BioGRID) [PMID 25693804]; IMP3 (BioGRID) [PMID 26344197, 33961781, 35271311]; IMP4 (BioGRID) [PMID 26344197]; IRF9 (HPRD) [PMID 16169070]; KCTD10 (BioGRID) [PMID 31280863]; KIF14 (BioGRID) [PMID 31586073]; KIF23 (BioGRID) [PMID 31586073]; KRR1 (BioGRID) [PMID 33961781].
UTP3 interacts with LARP7 (BioGRID) [PMID 33961781]; LIN28A (BioGRID) [PMID 33961781]; MAGEB2 (BioGRID) [PMID 33961781]; MAP2K2 (IntAct/BioGRID) [PMID 32707033]; MEN1 (BioGRID) [PMID 35850772]; MKI67 (IntAct/BioGRID) [PMID 26949251]; MPHOSPH10 (BioGRID) [PMID 26344197, 35271311]; MYC (BioGRID) [PMID 35013218, 36424410]; MYCN (BioGRID) [PMID 35013218]; NEIL1 (BioGRID) [PMID 33961781]; NGDN (BioGRID) [PMID 26344197]; NIFK (BioGRID) [PMID 33961781, 34079125]; NOP53 (IntAct/BioGRID) [PMID 28514442, 33961781]; NOP56 (BioGRID) [PMID 34079125]; NPM1 (BioGRID) [PMID 35271311]; NUP43 (BioGRID) [PMID 37689310]; OASL (BioGRID) [PMID 33961781]; OBSL1 (BioGRID) [PMID 31343991]; OGT (BioGRID) [PMID 32994395]; ONECUT1 (BIND) [PMID 14988562]; P4HA2 (IntAct/BioGRID) [PMID 30021884]; PARP1 (BioGRID) [PMID 34079125]; PDGFB (IntAct/BioGRID) [PMID 28514442]; PICK1 (IntAct/BioGRID) [PMID 32296183]; PLEKHA4 (BioGRID) [PMID 31091453].
UTP3 interacts with POLR1E (BioGRID) [PMID 34079125]; POLR1G (BioGRID) [PMID 34079125]; PRC1 (BioGRID) [PMID 31586073]; PRKACG (IntAct/BioGRID) [PMID 32707033]; PRKRA (BioGRID) [PMID 33961781]; PTN (IntAct/BioGRID/HPRD) [PMID 16169070]; RARA (BioGRID) [PMID 35271311]; RBM4B (BioGRID) [PMID 33961781]; RHOU (BioGRID) [PMID 26598620]; RPL11 (BioGRID) [PMID 33961781]; RPL13 (BioGRID) [PMID 33961781]; RPL14 (BioGRID) [PMID 33961781]; RPL17 (BioGRID) [PMID 33961781]; RPL18 (IntAct/BioGRID) [PMID 28514442]; RPL23A (BioGRID) [PMID 33961781]; RPL3 (BioGRID) [PMID 33961781]; RPL31 (BioGRID) [PMID 33961781, 34079125]; RPL36AL (BioGRID) [PMID 33961781]; RPL37A (IntAct/BioGRID) [PMID 28514442]; RPL7A (BioGRID) [PMID 33961781]; RPL8 (BioGRID) [PMID 33961781]; RPLP0 (BioGRID) [PMID 33961781]; RPS10 (BioGRID) [PMID 33961781]; RPS16 (BioGRID) [PMID 33961781]; RPS19 (BioGRID) [PMID 33961781].
UTP3 interacts with RPS2 (IntAct/BioGRID) [PMID 26186194, 28514442, 33961781]; RPS24 (BioGRID) [PMID 34079125]; RPS6 (IntAct/BioGRID) [PMID 29568061, 33961781, 34079125]; RPS8 (BioGRID) [PMID 33961781]; RPSA (BioGRID) [PMID 33961781]; RPSA2 (BioGRID) [PMID 33961781]; RSL1D1 (BioGRID) [PMID 33961781]; SCARNA22 (BioGRID) [PMID 22751105]; SIK3 (IntAct/BioGRID) [PMID 32707033]; SIRT6 (BioGRID) [PMID 34244565]; SMC5 (IntAct) [PMID 36373674]; SNRNP40 (BioGRID) [PMID 37689310]; SOX2 (BioGRID) [PMID 34732716]; SRSF1 (BioGRID) [PMID 33961781]; SRSF6 (BioGRID) [PMID 33961781]; STAU1 (BioGRID) [PMID 30948266]; SYNCRIP (IntAct/BioGRID) [PMID 28514442]; TESK1 (IntAct/BioGRID) [PMID 32707033]; TF (IntAct/BioGRID) [PMID 26186194, 28514442, 33961781]; TRIM67 (BioGRID) [PMID 36215168]; TUBA3C (IntAct/BioGRID) [PMID 26186194, 28514442, 33961781]; TUBA3D (IntAct) [PMID 28514442]; UBE2O (BioGRID) [PMID 34921745]; UTP25 (BioGRID) [PMID 33961781]; UTP4 (BioGRID) [PMID 34079125].
UTP3 interacts with WDR46 (BioGRID) [PMID 28514442]; XRCC6 (BioGRID) [PMID 30585729]; ZC3H10 (BioGRID) [PMID 33961781]; ZC3HAV1 (BioGRID) [PMID 33961781]; ZHX1 (IntAct/BioGRID) [PMID 16169070]; ZNF2 (IntAct/BioGRID) [PMID 28514442]; ZNF330 (BioGRID) [PMID 34079125]; ZNF346 (BioGRID) [PMID 33961781]; ZNF574 (BioGRID) [PMID 33961781]; ZNF668 (BioGRID) [PMID 33961781]; ZRANB1 (BioGRID) [PMID 35944360].